Compounds and their targets, Probes & Drugs
Organism: Homo sapiens

PD216209: BRAF (cellular pActivity 7.24)
PD216219: BRAF (cellular pActivity 7.24)
PD216205: BRAF (cellular pActivity 7.28)
Thd-1C-6C-Dab#1: BRAF (cellular pActivity 7.29)
PD216215: BRAF (cellular pActivity 7.37)
PD216217: BRAF (cellular pActivity 7.4)
Pmd-PEG1-Trz-PEG2-BI: BRAF (cellular pActivity 7.46)
Pmd-C1-Ph-C1-PPZ-C9-BI: BRAF (cellular pActivity 7.48)
Pmd-PEG3-Dab#2: BRAF (cellular pActivity 7.59)
PD173278: BRAF (cellular pActivity 7.59)
Pmd-DODA-C1-BI: BRAF (cellular pActivity 7.6)
PD173283: BRAF (cellular pActivity 7.64)
PD173282: BRAF (cellular pActivity 7.7)
PD173285: BRAF (cellular pActivity 7.8)
Vem-L-Cy5: BRAF (cellular pActivity 7.89)
PD173279: BRAF (cellular pActivity 8.0)
PD173281: BRAF (cellular pActivity 8.0)
Pmd-PPZ-C9-BI: BRAF (cellular pActivity 8.52)
Pmd-PEG3-Az-C1-BI: BRAF (cellular pActivity 8.7)
AR-00341677: BRAF (cellular pActivity 9.12)
SB-682330-A: BRAF (inhibitor; biochemical pActivity 6.19); CDC42BPG (inhibitor; biochemical pActivity 5.8); ACVR1B (inhibitor; biochemical pActivity 5.95)
PMID26061392C2: BRAF (inhibitor; biochemical pActivity 6.35)
Claturafenib: BRAF (inhibitor; biochemical pActivity 7.46)
LUT014: BRAF (inhibitor; biochemical pActivity 7.9)
BMS-908662: BRAF (inhibitor; biochemical pActivity 8.22; cellular pActivity 5.7; drug target)
tinlorafenib: BRAF (inhibitor; biochemical pActivity 8.24; cellular pActivity 7.79); RAF1 (inhibitor; biochemical pActivity 8.39); KCNH2 (biochemical pActivity 4.3)
brimarafenib: BRAF (inhibitor; biochemical pActivity 8.51); RAF1 (inhibitor; biochemical pActivity 9.72)
SB590885: BRAF (inhibitor; biochemical pActivity 9.8); RAF1 (inhibitor; biochemical pActivity 8.76)
ARQ-736 FREE ACID: BRAF (inhibitor; drug target)
BRCA1-IN-2: BRCA1 (biochemical pActivity 6.52)
GSK9311: BRD1 (cellular pActivity 4.3); BRPF1 (cellular pActivity 5.7)
SIM1: BRD2 (binding agent; biochemical pActivity 10.48); CASP3 (cellular pActivity 8.7); CASP7 (cellular pActivity 8.7)
PD145456: BRD2 (biochemical pActivity 4.55); BRD4 (biochemical pActivity 4.29); CREBBP (biochemical pActivity 4.49)
PD145177: BRD2 (biochemical pActivity 4.96); BRD4 (biochemical pActivity 4.96); BRD3 (biochemical pActivity 5.19)
PD145196: BRD2 (biochemical pActivity 5.31); BRD3 (biochemical pActivity 5.27); BRD4 (biochemical pActivity 5.09)
PD145192: BRD2 (biochemical pActivity 5.33); BRD4 (biochemical pActivity 5.18); BRD3 (biochemical pActivity 5.42)
PD145176: BRD2 (biochemical pActivity 5.38); BRD3 (biochemical pActivity 5.5); BRD4 (biochemical pActivity 5.38)
PD145189: BRD2 (biochemical pActivity 5.41); BRD3 (biochemical pActivity 5.52); BRD4 (biochemical pActivity 5.48)
PD145198: BRD2 (biochemical pActivity 5.6); BRD4 (biochemical pActivity 5.48); BRD3 (biochemical pActivity 5.72)
PD145200: BRD2 (biochemical pActivity 5.62); BRD4 (biochemical pActivity 5.25); BRD3 (biochemical pActivity 5.66)
